GO term: manganese ion export across plasma membrane
Species: Gallus gallus
Database: Gene Ontology annotations
Description: The directed movement of manganese ions from inside of a cell, across the plasma membrane and into the extracellular region.
Identifier: GO:0140048
Synonyms: manganese ion export from cell
Parent terms: is a manganese ion transmembrane transport; is a export across plasma membrane
Aspect: biological process
Evidence codes: IEA electronic annotation

Genes annotated directly (1):
- SLC30A10 (solute carrier family 30 member 10): involved in, IEA
